Phenotype: narrow protein radial density distribution in medial cortical node during mitotic anaphase B
Species: Schizosaccharomyces pombe
Database: PomBase single-locus phenotype annotations
Description: A cell phenotype observed in the vegetative growth phase of the life cycle in which a protein located in the medial cortical nodes occupies an area with a smaller radius than normal during anaphase B of mitosis. The nodes are "ring" nodes, observed when the contractile ring is constricting.
Identifier: FYPO:0007831
Synonyms: decreased protein radial density distribution in medial cortical node during mitotic anaphase B; decreased protein RDD in medial cortical node during mitotic anaphase B; narrow protein radial density distribution in medial cortical node during anaphase B; narrow protein radial density distribution in medial cortical node during mitotic anaphase B during vegetative growth; narrow protein RDD in medial cortical node during mitotic anaphase B; narrow radial density distribution of protein in medial cortical node during mitotic anaphase B
Parent terms: is a abnormal protein localization to medial cortical node

Genes whose perturbation gives this phenotype (1):
- mid1 (anillin-related medial ring protein Mid1): mid1delta (deletion, microscopy) PMID:33496728
